Organism: Homo sapiens
Source: ChEA3 tissue library, muscle
Content: genes co-expressed with the factor in samples of this tissue

Co-expressed genes (300):
E2F6P4, MYBL2, SP9, MCM7, RFC2, CDC7, CDC25A, USP1, RAD54L, NUP205, SERBP1, ZIC5, CYP4F32P, CDCA7, MCIDAS, KCNG3, RPS2, COCH, EXO1, E2F2, CDT1, PSAT1P1, DSCC1, MAGEA2B, BARHL2,
ZIC2, RNF138, YWHAE, ORC1, MCM2, CAMKV, RFC5, PRDM13, RAD51AP1, DDX12P, MCM4, NCAPD3, NCAPH, MCM10, FANCD2, CRYGD, TICRR, HDAC1, FIGNL1, SPDYC, FANCI, PMAIP1, UBA2, NCAPG2, MAGEA2,
MNX1, CDC6, RBBP4, RASGEF1C, RADX, CKMT1B, EME1, BLM, CDCA5, NKX2-8, FANCA, RNASEH2A, FOXG1, FOXM1, RPL7A, NDC1, MIS18A, RRP1B, ZWINT, HOXD13, DTL, MCM6, HMGN2, GINS2, DHFR,
RP5-862P8.2, CDC45, RUMY4, CHAF1A, PKN3, SCML2, DCLRE1A, MAD2L1, HASPIN, RP11-195B21.3, CKMT1A, TIMELESS, TIMCC, TROAP, RFC3, MAP7D2, DARS2, SMC1A, RBM11, ASF1B, DNMT1, LARGE2, EIF5AL1, NKX2-1, HNRNPA1P52,
RP11-746P2.3, EZH2, RPS4X, AURKB, NUP210, C1QBP, RECQL4, NUCLEOLIN, RP6-24A23.6, DEPDC1B, CSAG2, FOXRED2, AK2, PDX1, GLO1, EN2, CSAG4, LIG1, PARP1, NUP160, FOXC1, HMX2, TFAM, SFTA3, RP11-599J14.2,
IRS4, NKX2-2, SLAIN1, DSN1, POLE, ANP32E, KIF22, RP11-22B23.1, NUSAP1, MYT1, TCOF1, PLAC1, NKX2-4, TAF5L, DLX4, CBY2, XRCC6, CSNK1E, RP11-819M15.2, RFC4, AC022182.2, AGK, PRIM1, ILF3, NKRF,
SASS6, RAB39A, DNA2, NMU, CCT4, AP000936.1, NEMP1, FBXO5, DBF4, CASP2, DMBX1, RRM2, LMNB1, NOLC1, UBE2T, GSTM3P1, SMC4, RUMY2, SSRP1, RPA2, KIF2C, PRAME, HNRNPA1P13, FOXB1, PPP1R8,
NUF2, HNRNPA1, FBL, SNRPB, MZT1, TTF2, UPF3B, CDK2, SMARCD1, RP11-760D2.10, HELLS, NUP188, UBE2SP1, BIRC5, CSE1L, EEF1G, EEF2, ESPL1, GLA, CENPU, RP11-424C20.2, PAICS, MCM3, H2BW1, SPAG5,
NCAPG, RAC3, MDC1, PRELID1P1, DDX11, OLA1, LBR, DHX33, RPL12P38, HNRNPKP4, PRC1, ARHGAP19, BRCA1, SMIM45, UBE2SP2, HSPD1, KHSRP, CENPH, CDCA8, GLDC, PRPF38A, BEX5, GINS1, NASP, GEMIN4,
DEPDC1, POLD1, SNX5P1, ALG6, NCAPD2, PKMYT1, TMPO, RPS2P48, RPSA, ATAD2, HNRNPA2B1, MSH2, CARMIL3, RRM2P3, TRIP13, DONSON, HAUS6, ERCC6L, PLK4, HNRNPD, NUP62CL, GMNN, HMX1, HNRNPA1P61, KIF4A,
HSPD1P7, GFI1, EXOSC2, RPL7L1, HNRNPA3, H1-0, GPS2P1, IPO9, PCNA, YTHDF2, NUP133, ARRB2, PTGES3, CCDC138, BORA, MAGEB2, TOMM20, ISL2, CEP72, INTS7, RPL5, JPT2, PYGL, ZBTB33, E2F1,
TMEM209, FARSB, SEPTIN3, SLC25A5P6, ATAD5, SRP9, TP73, TCP1, RPL4, XPO5, CCT5P2, UTF1, CDK1, PODXL2, GART, RCC1, CDC25C, CHTF18, KIF15, BUB3, AC007919.18, PRR14, KHDRBS1, RFWD3, FEN1

Transcription factor: HEY1 (hes related family bHLH transcription factor with YRPW motif 1)
